Compound: Cysteamine hydrochloride
Species: Homo sapiens
Database: DSigDB
Evidence: approved drug, PubChem bioassay activity

Targets (6):
- DRD3 (dopamine receptor D3)
- MAPT (microtubule associated protein tau): Potency 10.0 uM; Potency 12.5893 uM; Potency 15.8489 uM
- VDR (vitamin D receptor): Potency 22.3872 uM; Potency 79.4328 uM
- PRMT1 (protein arginine methyltransferase 1)
- NLRP1 (NLR family pyrin domain containing 1)
- CASP1 (caspase 1)
